Apoptosis suppressors, FerrDb: gene and evidence
Organism: Homo sapiens

CORO1A: GOBP: negative regulation of apoptotic process [CORO1A inhibits Apoptosis; go]
MECP2: GOBP: negative regulation of apoptotic process [MECP2 inhibits Apoptosis; go]
YAP1: GOBP: negative regulation of apoptotic process [YAP1 inhibits Apoptosis; go]
CNTF: GOBP: negative regulation of apoptotic process [CNTF inhibits Apoptosis; go]
PEA15: GOBP: negative regulation of apoptotic process [PEA15 inhibits Apoptosis; go]
PDCD1: GOBP: negative regulation of apoptotic process [PDCD1 inhibits Apoptosis; go]
GRN: GOBP: negative regulation of apoptotic process [GRN inhibits Apoptosis; go]
DAD1: GOBP: negative regulation of apoptotic process [DAD1 inhibits Apoptosis; go]
DFFA: GOBP: negative regulation of apoptotic process [DFFA inhibits Apoptosis; go]
CXCL12: GOBP: negative regulation of apoptotic process [CXCL12 inhibits Apoptosis; go]
URI1: GOBP: negative regulation of apoptotic process [URI1 inhibits Apoptosis; go]
CBX4: GOBP: negative regulation of apoptotic process [CBX4 inhibits Apoptosis; go]
HSPB1: GOBP: negative regulation of apoptotic process [HSPB1 inhibits Apoptosis; go]
BCL2L10: GOBP: negative regulation of apoptotic process [BCL2L10 inhibits Apoptosis; go]
RETREG1: GOBP: negative regulation of apoptotic process [RETREG1 inhibits Apoptosis; go]
PPT1: GOBP: negative regulation of apoptotic process [PPT1 inhibits Apoptosis; go]
C8orf17: GOBP: negative regulation of apoptotic process [C8orf17 inhibits Apoptosis; go]
MRE11: GOBP: negative regulation of apoptotic process [MRE11 inhibits Apoptosis; go]
NTF4: GOBP: negative regulation of apoptotic process [NTF4 inhibits Apoptosis; go]
LIG4: GOBP: negative regulation of apoptotic process [LIG4 inhibits Apoptosis; go]
NUPR1: GOBP: negative regulation of apoptotic process [NUPR1 inhibits Apoptosis; go]
KDM1A: GOBP: negative regulation of apoptotic process [KDM1A inhibits Apoptosis; go]
STRADB: GOBP: negative regulation of apoptotic process [STRADB inhibits Apoptosis; go]
OPA1: GOBP: negative regulation of apoptotic process [OPA1 inhibits Apoptosis; go]
DSTYK: GOBP: negative regulation of apoptotic process [DSTYK inhibits Apoptosis; go]
